# NFATC2 (nuclear factor of activated T cells 2)

Organism: Homo sapiens
Source: ChEA3 tissue library, retina
Content: genes co-expressed with the factor in samples of this tissue

Co-expressed genes (300):
TRPS1, PSG2, MSX1, ETF1, CD2AP, ADM, RNF149, SLC7A1, PIK3C2A, HECA, FGF21, IL5, NET1, ZDHHC3, ARAP2, RP11-244K5.6, GCH1, PSMD11, SP5, RBP7, ZNF213, ATF3, LARP1, PTP4A2, TPM3,
SAMD4A, MAJIN, PDXDC1, DOCK6, SEL1L, CHAC1, SIRPA, ARHGEF2, ARF1, BARX1, ANKRD40, AC079781.5, PKNOX2, FLNC, IQGAP1, SRXN1, FOSL2, RAPGEF1, STAU1, GFOD1, GATAD2A, DUX4L18, KCNK13, OSBP, DOLPP1,
MAFA, LASP1, SLC31A1, ZNF280B, PIK3CB, ARFGEF3, SAMD4B, CERT1, PAQR5, CHMP4C, LITAF, UBQLN1, PCDH1, RB1, HLA-A, CDR2L, NKX3-1, SESN2, MLEC, DUX4L19, CD55, UBE3C, NFKBIB, TBXT, OOSP1,
YTHDF3, HDLBP, SPCS3, GLIS3, ANKRD30BL, MKX, PICALM, DAZAP1, IFNA20P, REXO1, TMEM248, CRACDL, GCLM, GNA13, POPDC1, MIEF1, PRR18, HTR7, HSPH1, YBX2, BRD4, HBEGF, DUX4L16, SLC39A8, LARP4B,
P2RY2, PCTP, SEC61A1, PALLD, OVOL2, CALU, RASSF3, ATL3, HLA-B, CEBPG, SLC9C1, MAP3K10, ASNS, NAA30, TRIM58, DERL3, DOCK5, CHRD, IFNLR1, MRGPRX2, SEC16A, DUX4L26, CCSER2, ZBTB2, TMED5,
CUL4A, MCAM, SIX2, UBQLN4P1, PNPO, RP11-350E12.5, TMEM131, NOMO3, RP13-619I2.2, SLC41A2, RP11-715F3.1, TPST1, VAMP3, DENR, KRTAP5-1, CEBPA, SNAP29, ELF4, MYADM, ISCU, DCAF10, DDX43, COG5, RUBCN, GID4,
RP11-216F5.1, USP14, MAP3K9, VPS4B, ELOVL5, PPP6R1, ERO1B, SSR3, MEX3D, OOEP, RAB5B, HLA-V, VGLL2, WWC3, SERTAD2, GNA11, PGAM5P1, RALA, RP11-1292F20.1, TRIP12, FAM91A1, TMED7-TICAM2, SVIP, TMBIM1, LARS1,
FOXP1, DLEC1P1, SEMA4D, ENPP1, RP11-717A5.1, PKN1, GATA5, GARS1, WIPI1, CTH, HCFC1, SYPL2, IRS2, ADM2, WIPF1, RP3-336K20__B.2, RRAGC, CSNK2A1, MEIOC, SHQ1, ZBTB7A, OCRL, MCOLN1, PROSER1, DUX4L17,
CREBBP, C6orf132, ERC1, PGBP, DRD5P1, RNF114, BEND3, RNF10, KLHDC7B, AC096579.13, CNN1, RP11-564D11.3, OSGIN2, NIPA2, WIZ, SWAP70, MSMO1, SLC39A14, ISCA1P4, ATP1B3, MAP3K2, CLIP1, CRLF1, LRRC59, VN1R11P,
KRT31, PSAT1, RAC1, ARPC2, EIF1AD, SRD5A3P1, OR2AO1P, PSMD5, APBA3, RPF2, FLII, RP11-153F5.3, DNAJA2, EIF4G1, RP11-678G14.6, RAET1K, RPL7P40, UBE2V1P5, USO1, MAPRE1, KRT34, MTCO2P4, BROX, PTBP3, MAPKAPK2,
PABPC1, ANXA3, ADRA1B, KMT5A, MED26, KHSRP, MRAS, OSBPL8, RAPH1, ROCK1, P4HB, EPRS1, HS3ST3A1, PSME4, AC087651.2, SERP1, RAB8A, PDSS2, LRRFIP1, AC255361.1, GNPNAT1, EYA4, CGB7, KRT18P41, ZNF703,
JHY, VPS26C, FBXW10B, SEC24A, C1QL4, CDH4, NFIC, EIF3A, SLMAP, CACUL1, SLC9D1, CTBP2P6, TMED7, ISM2, CFL2, GPAT3, HDIP1, MYO1C, VN1R84P, PITPNM3, NOP9, SOAT1, HNF4G, STK40, CLDN9
